positive regulation of dendritic cell differentiation
Macaca mulatta, Gene Ontology annotations

Any process that activates or increases the frequency, rate or extent of dendritic cell differentiation.

Identifier: GO:2001200
Parent terms: is a positive regulation of leukocyte differentiation; is a regulation of dendritic cell differentiation
Regulates: positively regulates dendritic cell differentiation
Aspect: biological process
Evidence codes: IEA electronic annotation

Genes annotated directly (1):
- AGER (advanced glycosylation end-product specific receptor): involved in, IEA
